La Crosse virus: curated Gene Ontology annotations
Source: UniProt-GOA
Evidence codes: EXP inferred from experiment; IDA direct assay; ISS sequence or structural similarity

host cell Golgi apparatus (cellular component, GO:0044177)
- L (RNA-directed RNA polymerase L): located in, ISS

host cell endoplasmic reticulum (cellular component, GO:0044165)
- L: located in, ISS

host cell endoplasmic reticulum-Golgi intermediate compartment (cellular component, GO:0044172)
- L: located in, ISS

positive regulation of protein phosphorylation (biological process, GO:0001934)
- N (Non-structural protein NS-S): involved in, IDA PMID:17267491

5'-3' RNA polymerase activity (molecular function, GO:0034062)
- L: enables, ISS

RNA binding (molecular function, GO:0003723)
- L: enables, EXP PMID:26004069
